EMBP1 (Homo sapiens): relations recorded in curated interaction databases

EMBP1 interacts with VIRMA (BioGRID) [PMID 29507755].